# GUUUCAU

Organism: Mus musculus
Source: miEAA, miRBase Seed family mature

microRNAs (1):
mmu-miR-7675-3p
